short nail
Homo sapiens, Harmonizome dataset HPO Gene-Disease Associations

Decreased length of nail. (Human Phenotype Ontology, HP_0001799)

Link: http://compbio.charite.de/hpoweb/showterm?id=HP:0001799
Set type: phenotype
Association: gene-phenotype associations by mapping disease genes to disease phenotypes
Measurement: association by data aggregation

Genes (8):
- LMNA (lamin A/C)
- ZMPSTE24 (zinc metallopeptidase STE24)
- IFT43 (intraflagellar transport 43)
- NPR2 (natriuretic peptide receptor 2)
- IFT122 (intraflagellar transport 122)
- FLNB (filamin B)
- B3GALT6 (beta-1,3-galactosyltransferase 6)
- NOTCH2 (notch receptor 2)
